GO term: ErbB-2 class receptor binding
Species: Homo sapiens
Database: Gene Ontology annotations
Description: Binding to a protein-tyrosine kinase receptor Neu/ErbB-2/HER2.
Identifier: GO:0005176
Synonyms: HER2 receptor binding; Neu receptor binding
Parent terms: is a signaling receptor binding
Aspect: molecular function
Evidence codes: IEA electronic annotation; ISS sequence or structural similarity; TAS traceable author statement

Genes annotated directly (3):
- CDK5 (cyclin dependent kinase 5): enables, ISS; IEA
- ERBIN (erbb2 interacting protein): enables, TAS PMID:11375975
- MUC4 (mucin 4, cell surface associated): enables, TAS PMID:10024507
